Organism: Mus musculus
Source: DIANA-TarBase v9 (part 1 of 3)

Targets supported by HITS-CLIP (1495):
Efr3a, Prkacb, Specc1, Ociad1, Myot, Cav1, Degs1, Nln, Edem1, Ube3b, Ubfd1, Ppp2r2d, Mon2, Slfn5, Nbeal1, Tuba1a, Dmrt2, Tent5a, Pou2f1, Actr1b, Bdp1, Ttc3, Gm45062, Maoa, Itsn2,
Rptor, Klf6, Rnf19a, Ash1l, Samd8, Cenpx, Map4k5, Mn1, Itgav, Zbtb43, Ubap1, Bap1, Glod4, Hif1a, Riok3, Ttc9, Rc3h2, Dgkh, Cuta, Rcan2, Togaram1, Myh1, Mapk8, Metrnl, Vegfa,
Dctn3, Ppp1r21, Ccdc127, Kctd10, Usp14, Mob2, Itfg1, Ndst1, Suco, Tnpo2, Msi2, Impact, Fyn, Slc8a1, Nf1, Ablim2, Lrp6, Tshz1, Uhrf2, Yme1l1, Wwp1, Sec23b, Uqcrc1, Chpf, Rbm5,
Strn4, Lamc2, Tnpo3, Zfp800, Trappc13, Rab2a, Prep, Kdm5a, Mbd2, B4galt7, Phf21a, Trappc10, Brwd1, Lrrc8a, Ubr5, Ctnnb1, Ppfibp1, Stard13, Ranbp2, Chst14, Pigs, Helz, Tmem151a, Copb1, Pls3,
Pcx, Zkscan1, Ryk, Utp6, Furin, Psmc2, Rap1gap2, Rasa3, Crk, Camta2, Azin1, Ezh1, Fcho2, Peg10, Mgat3, Cdkn1b, Pacs2, Adck2, Sec62, Naa30, Sptbn1, Tmem168, Hs6st1, Sox11, Topors,
Gna13, Herc4, Acss2, Zfyve26, Ing5, Pak3, Mosmo, Frmd4a, Nras, Yeats2, Tigar, Pias2, Chst11, Nek1, Brinp3, Wdr81, Gpt2, Gnl2, Serinc3, Ogfr, Cers6, Map1a, Gm49027, Epc1, Washc4,
Exoc4, Alg10, Man2a1, Slc25a23, Nedd4, Mkrn1, Efcab14, Mpv17, Apc, Yif1a, Rlf, Lamc1, Nfx1, Tor3a, Ahnak, Abi1, Gss, Atxn7l3, Rab14, Ltn1, Zfand5, Atp11a, Eif4enif1, Snw1, Cdk19,
Septin7, Ppp3ca, Sgtb, Nkiras2, Zfp91, Uhmk1, Nelfb, Patl1, Mtx1, Grtp1, Nfxl1, Diaph2, Myom1, Fzd7, Yju2b, Pkia, Sbf2, Atg9a, Pik3c3, Kdelr3, Rhoq, Usp9x, Tex2, Zfp827, Afap1,
Prrc2b, Lman2, Clic4, Rubcn, Ankfy1, Dot1l, Snx5, 2510039O18Rik, Samd4b, Scaf11, Idh3b, Bcl7a, Hsd17b11, Palmd, Cnn3, Ap3b1, Fgf2, Mospd2, Atp8a1, Anxa7, Adissp, Zim1, Elp2, Nadk, Usp10,
Trappc8, Nectin3, Osbpl7, Lmbrd1, Taf6, Arhgef2, Arfip1, Fbxo3, Cul7, Camk2d, Mrps17, Pln, Tbc1d19, Eif2b4, Pbrm1, Tent4b, Emc10, Unk, Prune2, Dph6, Wdr82, Csnk1d, Yes1, Ppip5k2, Mrtfb,
Hdac4, Map4k4, Vgll3, Rcor1, Arfgef2, Ppp1r12a, Crebbp, Syne1, Npc1, Slc1a4, Cct6a, Fmn1, Cops3, Lima1, Ppig, Dnmt3a, Bclaf1, Golph3, Pea15a, Kdm5b, Tbl1xr1, Ube2g2, Atp10d, Arhgef10, Myh4,
Eloa, Slc9a8, Tmf1, Sgpl1, Slc61a1, Sema3d, Usp38, Baz2b, Kif5c, Pccb, Abl1, Ubxn4, Tcta, Bach1, Myh8, Tex264, Zranb1, Aamp, Rbm24, Cdc42bpb, Puf60, Mettl21a, Phka2, Vwa8, Nckap1,
Tmem259, Trp53inp1, Ckm, Srcap, Smarca4, Chd9, Tbcc, Col12a1, Egr3, Cers2, Dock7, Adgre5, Luzp1, Gyg1, Psen1, Dguok, Cdc50a, Atp5f1b, Araf, Stxbp1, Emc4, Slc25a13, Mrtfa, Gfpt1, Mef2c,
Rbms3, Septin2, Phkb, Fbxo6, Plekha5, Rbfox1, Pik3r4, Mgat4a, Anapc1, Ino80, Coq10b, Cyld, Mtcl2, Golm1, Adamts2, Gltp, Wipf2, Taok1, Slc25a32, Pcf11, Ccnk, Brms1l, Yod1, Arhgef12, Zhx3,
Smarcc1, Pmpca, Capzb, Zfyve9, Heca, Erbb4, Eif2b3, Inhba, H1f2, Clcn3, Mtmr1, Mbnl2, Itpr2, Pigc, Cdk5rap3, Zfp638, Nhlrc3, Lrrc14, Pi4kb, Mindy2, Glce, Dhx8, Snrk, Golga5, Mmadhc,
Stk39, Itm2b, Rbbp8, Xpot, Acsl1, Mybpc3, Capg, Sema6a, Atxn2l, Fam168a, Map4, Elp5, Fam78b, Klhl28, Tmem127, Ep300, Hdac3, Cct2, Ano6, Dvl3, Rc3h1, Csrp3, Vps52, Sin3b, Btbd3,
Kctd1, Atl3, Col5a2, Eef1d, Clpb, Lims1, Cct7, mt-Co1, Ppp1cb, Limd1, Dnajb5, Chd6, Gse1, Dennd5a, Ywhae, Postn, Mvp, Adh5, Dync1li1, Ctns, Hecw2, Pigt, Septin5, Fktn, Cdk6,
Cndp2, Taf2, Tgfbr2, Tmem70, Ylpm1, Baz2a, Ubn2, Slc23a2, Epdr1, Sntb1, Map3k7, Macf1, Ckap5, Lars1, Casd1, Cep120, Kidins220, Qser1, Wasf2, Inpp5b, Atf6, Wbp1l, Atxn2, Copg1, Disp1,
Slc39a11, Atf7ip, Ncor1, Ccdc88a, Cpt1b, Phlpp1, Lsm14a, Dpm3, Slk, Myef2, Zfp706, Ascc1, Rcan1, Akt3, App, Iqsec1, Cbll1, Tcp11l2, Zfp113, Lonrf1, Kdm6a, Tanc2, Magi3, Ddx54, Capns1,
Arid1a, Skp2, Mrpl38, Fbxl3, Atf2, Bltp1, Arap3, Pcbp2, Ranbp10, Dync1h1, Slc33a1, Ccdc6, Hoxc13, Tubd1, Shisa4, Yif1b, Nox4, Grem1, Ubiad1, Gorasp2, Nit2, Fyttd1, Usp33, Map4k3, Kif2a,
Copb2, Col6a3, Cux1, Ccdc141, Nxt2, Gars1, Zbtb20, Dnttip2, Flnc, Cnih1, Tlr4, Pink1, Chmp5, Pde4b, Zbtb18, Uimc1, Selenot, Trmt1, Kdm3a, Mboat1, Oxct1, Ccdc169, Mylip, Setd3, Osbp,
Wipi1, Phip, Pbx1, Qki, Med13, Med25, Sap130, Tspyl2, Pef1, Spag9, Dcaf1, Zc3hc1, Gpx1, Tpr, Cbfb, Ptpn11, Klhl11, Dedd, Agap1, Dag1, Zfp365, Hnrnpab, Trip12, P2rx4, Sh3bp2,
Dnajb14, Celf1, Rock2, Afg3l2, Acad12, Kat6b, Nelfa, Zer1, Emilin2, Bag3, Trim35, Irf2bpl, Bicd2, Cald1, Evl, Asb2, Kctd13, Akap13, Phf2, Chd2, Col6a1, Dlc1, Cnot11, Abca5, Cpeb4,
Ergic2, Pla2g15, Dynap, Actr1a, Kdelr1, Eef1akmt2, Lars2, Trappc11, Abr, Gsta4, Pkd1, Hectd4, Arsj, Itgb6, Smad2, Dlg4, Setd1b, Rbmx, Slc30a7, Jak1, Bach2, Hspg2, Klc1, Mycl, Cep97,
Nsd2, Wdr26, Trim2, Usp5, Rdh14, Phka1, Gramd1b, Icos, Luc7l3, Rhot1, Arl6ip5, Ltbp3, Csde1, Inip, Il1r1, Gadd45b, Rbm20, Igsf3, Tspan9, Lrpprc, Actr8, mt-Nd5, Ehmt1, Musk, Plin5,
Tsc22d2, Nudt4, Prmt9, Tbc1d14, Apool, Cmip, Cdc42ep3, Zeb1, Gigyf2, Tmem135, Ptpn21, Bsg, Ago2, Chd3, Traf7, Pcdhga12, Aftph, Popdc1, Isca2, Casq2, Cacna2d1, Yipf3, Myom3, Zfp462, Arhgap23,
Ubr1, Lrrn1, Emsy, Zbtb41, Kdm6b, Sun1, Tln1, Kank2, Ttbk2, Foxo1, Nufip2, Caap1, Preb, Tmed8, Cstf2t, Rap2b, Fbrsl1, Skil, Tab2, Mark2, Mark3, Tlk1, Nid2, Gm44502, Jade1,
Hspa4, Psca, Kmt2e, Thra, Nsmce4a, Sgcg, Atp6v1d, Alg9, Virma, Epas1, Gpr22, Dhrs3, Amotl2, Nrap, Asxl1, Btbd10, Reep3, Trdn, Gnb1, Olfm1, Gpcpd1, Akr1b8, Ppp2r5a, Atn1, Retsat,
Fer, Ythdc1, Zbtb46, Arl5b, Atp5f1c, Gopc, Pxdn, Champ1, Actr3, Glg1, Sec14l2, Eif4g3, Hspa4l, Kdm2a, Igf1r, Eif4a2, Nfat5, Gapvd1, Mafk, Tulp4, Shfl, Ubqln1, Sorbs2, Mapkbp1, Rhobtb3,
Ankrd17, Tubgcp4, Pcdh7, Rbms1, Aebp2, Mapk9, Adamts5, Usp47, Mfn1, Rere, Nek6, Sema3a, Arhgap1, Fosl2, Polr3e, Arhgap12, Dnajb2, Tle3, Myo9a, Bri3bp, Zbtb10, Chd8, Tcn2, Bmp4, Smg6,
Hmbox1, Arid5b, Ep400, Zfhx4, Akap9, Utp11, AW209491, Gatad2a, Ptpra, Rbm41, Lcor, Arel1, Bhlhe41, Max, Actr10, Sgk3, Slc25a46, Tlk2, Xpnpep3, Foxk1, St8sia2, Hs3st3b1, Atp2b1, Emc3, Rcc2,
Zfc3h1, Tmem209, Uck2, Ap1b1, Fn1, Gdi2, Klf4, Ppp4r3a, Plxna1, Atp2a2, Tjp1, Mea1, Tmpo, Mxd4, Klhl15, Nhlrc2, Arhgef3, Hjv, Heyl, Ppp1r10, Agps, Appbp2, Slc7a2, Bivm, Wwtr1,
Uso1, Bod1l, Atp5mk, Spp1, Kbtbd4, Ube4a, Ago1, Fxr1, Lrrfip1, Plod1, Slc35h1, Hnrnpul2, Myo10, Vim, Cnot2, Atp6v1c1, Myof, Slc37a3, Mdm4, Jund, Zeb2, Ttc17, Zfp207, Cdon, Arhgef18,
Cbx4, Kdm4c, Smurf2, Popdc3, Tnrc6c, Ndufa12, Dsp, Erp44, Zmynd8, Sos1, Atp6v0a2, Fam120c, Jak2, Snx25, Fryl, Samd5, Papola, Prpf8, Lhfpl6, Dip2c, Alkbh5, Il6st, Dse, Fbxo28, Wls,
Slc25a12, Ankhd1, Ubr4, Gabarapl1, Tcf7, Pon2, Aggf1, Ube3a, Kcnd2, Vegfb, Nktr, Ttn, Dyrk1a, Xpo1, Vps13c, Marchf8, Ubap2l, Stard3nl, Itch, Zfp266, Igdcc4, Pgap2, Ubn1, Srsf1, Nup153,
Fam234a, Galnt6, Septin9, Ptgs1, Rgl1, Sfxn3, Bptf, Il2ra, Enox2, Ugcg, Parl, Nol4l, Lats1, Ptprg, Slirp, Hoxc4, Birc6, Tm2d3, Psmd8, Son, Kmt2a, Peli2, Wdr59, C1qbp, Igf2r,
Dctn4, Runx1t1, Slc16a2, Zmiz2, Hibch, Git1, Ndrg3, Prpf40a, Tmtc1, Map3k20, Plcb4, Dgat2, Igsf9b, Agfg1, Kdm5c, Xpr1, Eprs1, Arpp19, BC005537, Chtf8, Midn, Vamp4, Rnf213, Kpna1, Znrf3,
Creb1, Rbm12, Rbbp5, Bgn, Amfr, Zfp398, Hbp1, Tram1, Stk35, Cited2, Erc1, Far1, Neurl4, Cpt2, Bnip2, 1810010H24Rik, Hsdl2, Epb41l1, Cep350, Cope, Dlg3, Pde4dip, Erlin1, Nr4a3, Ddi2,
Katnbl1, Tns1, Xrn1, Diablo, Evi5, Bltp2, Spty2d1, Rnf25, Svil, Mrs2, Trim72, Mast2, Csnk1a1, Cds2, Snapin, Vps25, Igf1, Mxra8, Atxn10, Aff4, Prdx6, Fhl2, Pakap, Insr, Sh3pxd2b,
Tpp2, Ppfia1, Stk25, Tom1l2, Fam135a, Huwe1, Acadsb, Adcy9, Enc1, Poldip3, Dock9, Spred2, Cd47, Tmem64, Ift122, Cs, Glud1, Dhx9, Ctcf, Alpk2, Plekhg5, Plxna2, Bin1, Myo5a, Ddb1,
Ddr2, Pwwp2b, Myo1c, Morc3, Tmem175, Clcn4, Fbxo40, Tspyl1, Fat1, Acbd3, Dgkd, Acvr2a, Septin11, Esyt2, Otud5, Slc45a4, Zbtb1, Inafm2, Sec63, Mpzl1, Bmpr2, Abl2, Tsr2, Islr, Snx6,
Epha4, Pitrm1, Prmt1, Ss18, Mycbp2, Atp6v1b2, Phf8, Tnk2, Gas6, Ap2a1, Grk2, 1110002E22Rik, Phf10, Ccdc14, Tafa5, Pank2, Ostf1, Poldip2, Klf5, Pi4ka, Zbtb7a, Arpc2, Ddx3y, Fut8, Hcfc2,
Ppp1ca, Zbtb35, Mapkap1, Scn5a, Clasp1, Dnajc18, Cpd, Fnip1, Supt7l, Stxbp3, Gatad2b, Ralgapa1, Ech1, Dym, Rbm27, Eml4, Slc7a1, Specc1l, Clock, Slc67a2, Bace1, Lpin2, Nipbl, Atxn1l, Cxcl12,
Nr3c1, Paip2b, Fam171a1, Lamb1, Zbtb38, Dgkg, Trim33, Psmc6, Ptbp3, Herc2, Fbn1, Trim56, Spg21, Csnk2a1, Elp1, Laptm4a, Rb1, Exoc8, H3c14, Ecpas, Mmp15, Ptprs, Clstn1, Mia2, Pdcd6ip,
Zfp160, Lnpep, Usp46, Igfbp3, Pum1, Usp8, Syvn1, Sgms1, Dlg1, Ppp1r18, Fam120a, Tnrc18, Rnf139, Perp, Col3a1, Mtf1, Arid4b, Tusc3, Zfp961, Mtss2, Klhl12, Ncam1, Ttc7b, Ireb2, Lrch3,
Trp63, Psmd12, Xpo6, Psme4, Lztr1, Lifr, Ccdc93, Dctn1, Wnk1, Lpar1, Xpnpep1, Nfya, Pitx2, Mars1, Slc35d1, Camsap2, Lats2, Zfp362, Rest, Uvrag, Rab1a, Herc1, Ptprd, Zfp318, Atrn,
Mrpl10, Ube2k, Mbnl1, Pak2, Ikbkg, Khnyn, Hemgn, Zbtb44, Vps13d, Fam53b, Gm38431, Tars1, Nt5dc2, Zmym4, Tex261, Atp11c, Cmtm4, Brd1, Pcmt1, Tapt1, Dusp2, Pgap1, Pbx2, Pde4a, Neb,
Rheb, Clptm1l, Kif5b, Foxo3, Edil3, Aff1, Uba1, Dhx57, Dnmt1, Robo4, Gm20503, Zfp281, Kirrel1, Zfr, Gin1, Dnajc3, Nbr1, Hp1bp3, Ikbip, Eya3, Gnpat, Usp24, Ap4e1, Kalrn, Vps50,
Zfp106, Fam193a, Trip4, Cobll1, Cdk4, Nabp1, Fam98b, Fgf11, Ralgps2, Pgm2, Trappc5, Emc1, Fam107b, Klf7, Trpc4ap, Psd3, Ogdh, Slc12a4, Fbxo30, Irs1, Arf1, Tank, Knop1, Stx16, Tmem47,
Ift88, Cc2d1a, Rnf167, Akt1, Pds5a, Corin, Wapl, Gdf11, Ncoa3, Ghr, Agl, Uba3, Hycc1, Kat6a, Foxj3, Nipsnap3b, Snrnp48, Lmnb2, Hadhb, Pikfyve, Atxn3, Pbx3, Zfp451, Krt6a, Xirp1,
Edem3, Pcgf2, Sh2b3, Tcf7l2, Cped1, Tmbim6, Zdhhc17, Maged1, Slc35g2, Cnot4, Fndc3b, Sub1, Trio, Noc2l, Etfb, Arhgap42, Rps6ka3, Sh3d19, Per1, Prpf18, Gigyf1, Tasor2, Jmjd1c, Xpo5, Asb15,
Phax, Wdfy3, Mad2l1, Miga2, Usp34, Srrm2, Ank2, Commd1b, Sos2, Galnt2, Kmt2c, Acvr1b, Bloc1s4, Vcp, Fam171a2, Ube3c, Stau1, Arhgef10l, Atrx, Mybph, Trrap, Taok3, Trpm3, Cul4a, Cert1,
Nrp2, Copg2, Lamp2, Tbc1d1, Lox, Asxl2, Jmy, Usp7, Mid2, Ncdn, Dab2, Gsk3b, Zzef1, Rps6kb1, Pik3ca, Plekhm2, Jdp2, Neo1, Nploc4, Prkar1a, Resf1, Rnf41, Ubap2, Ino80e, Cflar,
Stc2, Lipa, Nisch, Gnai3, Sptb, Klhl13, Mideas, Rad17, Arid2, Dmxl1, Sertad2, Scamp1, Ndor1, Atp2a3, Coro1b, Thoc2, Trim26, Pde4d, Rab3gap1, Marchf6, Sp1, Jph2, Rfx7, Zc3h12c, Cnp,
Cnr1, Actr2, Eya4, Klhl24, Fem1b, Lmod2, B4galt1, Cnot1, Kctd20, Ktn1, Wdr37, Ythdf3, Dlg5, Pitpnb, Relch, Myo18a, Aco2, Mprip, Pacsin2, Smarcad1, Setbp1, Snx18, Baiap2, Golga2, Swt1,
Ssbp3, Rnls, E2f5, Zfp874a, Zfp319, Cavin1, Ascc3, Stag2, Samd4, Rab3gap2, Pim1, Atg2b, Scaf4, Cdk13, Slc38a1, Arhgap29, Tcf25, Ube2e2, Rragc, Pax7, Lbh, Fndc1, Marf1, Scml4, Nif3l1,
Zfp217, Dstyk, Shmt2, Sdf2, Chd4, Elovl5, Sema4d, Scn4a, Brd4, Ube4b, Ralgapb, Atp5f1a, Snx9, Hk1, Eif2ak3, Hapstr1, Setd2, Frk, Atp1a2, Fat4, Setd7, Zfp609, Pstpip2, Sdcbp, Ngly1,
Snx17, Raver1, Nsd3, Myh14, Tor1aip1, G3bp2, Glmn, Fubp3, Ccdc166, Zfp275, Cdc73, Hivep2, Mbd5, Plod2, Utp14b, Eef2k, Fkbp9, Tsnax, Aktip, Naxe, Ube2b, Nacc2, Vcpip1, Srsf11, Yap1,
Lgals8, Tmem131, Tmem248, Mroh2b, Sacm1l, Gzf1, 3425401B19Rik, Arhgap21, Ppp3cb, Iscu, Txndc5, Sec23a, Slc12a2, Sbf1, Pknox2, Tasor, Elovl1, Zfp458, Hdhd2, Usf3, Rab35, Rnf150, Abcg2, Lef1, Capn2,
Kantr, Pphln1, Ebf3, Rock1, Fbxo8, Susd6, Snx13, Efnb2, Nfkbiz, Src, Hnrnpl, Sptlc2, Pim3, Acap2, Sesn2, Cdh13, Tmem245, Trmt2a, Lonp1, Ahcyl2

Targets supported by HITS-CLIP, RNA-Seq (94):
- Dpy19l3 (dpy-19 like C-mannosyltransferase 3)
- Txlnb (taxilin beta)
- Adamtsl3 (ADAMTS-like 3)
- Lrp1 (low density lipoprotein receptor-related protein 1)
- Tnpo1 (transportin 1)
- Vamp2 (vesicle-associated membrane protein 2)
- Rhbdf2 (rhomboid 5 homolog 2)
- Etaa1 (Ewing tumor-associated antigen 1)
- Bbx (bobby sox HMG box containing)
- Tfdp1 (transcription factor Dp 1)
- Magt1 (magnesium transporter 1)
- Fbxl9 (F-box and leucine-rich repeat protein 9)
- Paip2 (polyadenylate-binding protein-interacting protein 2)
- Sesn3 (sestrin 3)
- Slc35a4 (solute carrier family 35, member A4)
- Glis2 (GLIS family zinc finger 2)
- Nup160 (nucleoporin 160)
- Lcorl (ligand dependent nuclear receptor corepressor-like)
- Kcnn4 (potassium intermediate/small conductance calcium-activated channel, subfamily N, member 4)
- Golga1 (golgin A1)
- Pparg (peroxisome proliferator activated receptor gamma)
- Atad3a (ATPase family, AAA domain containing 3A)
- Atm (ataxia telangiectasia mutated)
- Mex3b (mex3 RNA binding family member B)
- Pcnt (pericentrin (kendrin))
- Nol3 (nucleolar protein 3 (apoptosis repressor with CARD domain))
- Top2b (topoisomerase (DNA) II beta)
- Rev3l (REV3 like, DNA directed polymerase zeta catalytic subunit)
- Cbx1 (chromobox 1)
- Vcan (versican)
- Pcmtd1 (protein-L-isoaspartate (D-aspartate) O-methyltransferase domain containing 1)
- Slc5a3 (solute carrier family 5 (inositol transporters), member 3)
- Nol6 (nucleolar protein family 6 (RNA-associated))
- Tmem79 (transmembrane protein 79)
- Tead1 (TEA domain family member 1)
- Canx (calnexin)
- Rasa2 (RAS p21 protein activator 2)
- Fbxl22 (F-box and leucine-rich repeat protein 22)
- Gtf2i (general transcription factor II I)
- Ferry3 (FERRY endosomal RAB5 effector complex subunit 3)
- Rad21 (RAD21 cohesin complex component)
- Nid1 (nidogen 1)
- Abca1 (ATP-binding cassette, sub-family A member 1)
- Mcm3ap (minichromosome maintenance complex component 3 associated protein)
- Kif21b (kinesin family member 21B)
- Ube2d2a (ubiquitin-conjugating enzyme E2D 2A)
- St13 (suppression of tumorigenicity 13)
- Vipas39 (VPS33B interacting protein, apical-basolateral polarity regulator, spe-39 homolog)
- Arid4a (AT-rich interaction domain 4A)
- 9330159F19Rik (RIKEN cDNA 9330159F19 gene)
- Zfp512b (zinc finger protein 512B)
- Prkag3 (protein kinase, AMP-activated, gamma 3 non-catalytic subunit)
- Tmem144 (transmembrane protein 144)
- Col4a2 (collagen, type IV, alpha 2)
- Dis3l2 (DIS3 like 3'-5' exoribonuclease 2)
- Atosa (atos homolog A)
- Tnc (tenascin C)
- Smarca5 (SNF2 related chromatin remodeling ATPase 5)
- Angpt1 (angiopoietin 1)
- Col15a1 (collagen, type XV, alpha 1)
- Ccnd2 (cyclin D2)
- Trp53bp1 (transformation related protein 53 binding protein 1)
- Pnisr (PNN interacting serine/arginine-rich)
- Rnf20 (ring finger protein 20)
- Arln (allregulin)
- Cpsf6 (cleavage and polyadenylation specific factor 6)
- Csrnp2 (cysteine-serine-rich nuclear protein 2)
- Heatr5b (HEAT repeat containing 5B)
- Slf2 (SMC5-SMC6 complex localization factor 2)
- Pals1 (protein associated with LIN7 1, MAGUK family member)
- Sorbs3 (sorbin and SH3 domain containing 3)
- Zfp40 (zinc finger protein 40)
- Ophn1 (oligophrenin 1)
- Atp1b3 (ATPase, Na+/K+ transporting, beta 3 polypeptide)
- Strip2 (striatin interacting protein 2)
- Sh3bgrl (SH3-binding domain glutamic acid-rich protein like)
- Jam3 (junction adhesion molecule 3)
- Sri (sorcin)
- Ypel2 (yippee like 2)
- Vps13a (vacuolar protein sorting 13A)
- Samtor (S-adenosylmethionine sensor upstream of mTORC1)
- Pgap4 (post-GPI attachment to proteins GalNAc transferase 4)
- Piezo1 (piezo-type mechanosensitive ion channel component 1)
- Pgm5 (phosphoglucomutase 5)
- Frmd5 (FERM domain containing 5)
- Fn3krp (fructosamine 3 kinase related protein)
- Pabpc1 (poly(A) binding protein, cytoplasmic 1)
- Wbp11 (WW domain binding protein 11)
- Ahr (aryl-hydrocarbon receptor)
- Snx14 (sorting nexin 14)
- Gne (glucosamine (UDP-N-acetyl)-2-epimerase/N-acetylmannosamine kinase)
- Bet1 (Bet1 golgi vesicular membrane trafficking protein)
- Elp4 (elongator acetyltransferase complex subunit 4)
- Cmya5 (cardiomyopathy associated 5)

Targets supported by HITS-CLIP, RNA-Seq, RPF-Seq (357):
Lmo7, Mmd, Hnrnpa2b1, Crim1, Vkorc1l1, Abce1, Atad2, Mtrex, Thbs1, Chaf1a, Mtf2, Taf5, Cfap36, Ddx5, Lasp1, Kcnj2, Fads2, Fbxw7, Ctdp1, Btaf1, Hspa12a, Tpm4, Capn15, Mat2a, Ikzf2,
H1f3, Unc119b, Ptpn14, Glt28d2, Srm, Actmap, Ccdc25, Ppp1r3a, Mex3c, Ankrd13c, Parva, Fam91a1, Sbno1, Nckap5, Snx2, Cstf2, Lipt2, Serpinf1, Tgif2, Eif3b, Fasn, Sqle, Ptpn1, Nrg1, Supt16,
Mettl6, H3c4, Cdk8, Ogt, Cdc25a, Adcy7, Ctr9, Smad9, Cenph, Rars1, Flnb, Lmnb1, Yeats4, Mki67, Scd1, Nfatc3, Mt1, Omd, Coro1c, Nol8, Tagln2, Entpd7, Slc38a6, Mitf, Slc6a6,
Sema5a, Eaf1, Med14, Anxa8, Nop2, Ptprj, Bzw1, Baz1b, Mpp7, Pld1, Crebrf, Fstl1, Riok1, Hmgcs1, Nsf, Cplx2, Sacs, Kdsr, Pds5b, Sox9, Heatr3, Nt5c2, Oxnad1, Cdk1, Fubp1,
Stom, Actn1, Hars1, Cisd2, Ddx52, Gpc1, Tnnt2, Ddx47, Adgrg6, Eva1a, Mdn1, Upf3a, Fam13b, Pla2g4a, Arcn1, Sf3b1, Zfp326, Frmd8, Bcr, Tmem18, Sc5d, Anxa5, Cse1l, Suz12, Flrt2,
Rbm28, Ap1g1, Fhip1a, Tprn, Matr3, Slc20a1, Bms1, Otub2, Safb2, H3c1, Vldlr, Slc6a8, Mis12, Ran, Usp36, Psmd1, Lrrc59, Sgk1, Stard7, Nck2, Fbxo33, Gbe1, Srsf9, Ldah, Nmt2,
Gls, Afg2a, Ptgr1, Umps, Srsf2, Nlrp10, Ehd3, Smg5, Slc44a1, Ppp4r3b, Ext1, Cspp1, Hmgn3, Zyx, Trps1, Mdc1, Cspg4, Tmem170b, Syncrip, Tatdn2, Epb41l2, Dnajb1, Nxf1, Kat14, Msh6,
Ap3d1, Senp7, Bmper, Smchd1, Ppm1f, Slc25a5, Htra1, Dcp2, Ndufaf4, Rnf225, Slc16a6, Ccn1, Smim12, Gli3, Map4k2, Ermp1, Timp3, Acin1, Tet1, Calm1, Tial1, Tspan12, Ppa1, C1galt1, Maff,
Top2a, Dusp5, Nemf, Sema7a, Peak1, Anxa2, Akap6, Cebpz, Smc2, Anp32e, Orc2, Srp72, Tcerg1, Ywhab, Dis3, Sowahc, Fbln2, Nup50, Smc4, Cdh2, Ctdsp2, Mgat5, Dhcr24, Wdr1, Ptpn4,
Dand5, Tsr1, Acly, Ccdc71l, Afdn, Qsox2, Cyp1b1, Slc25a24, Fzd3, Nxn, Bsn, Ezh2, Ss18l1, Ppat, Tead4, Ccsap, Akap11, Socs1, Mcm6, Trmt6, Xrn2, G6pdx, Nop58, Bdnf, Cenpf,
H4c1, Pxylp1, Arhgap32, Nr1d2, Ero1a, Pdik1l, Tuba1c, Caprin1, Tmx1, Ddx21, Tk1, Arglu1, Lmbr1, Dmpk, Pum3, Pdk1, Cyb5b, Klhl2, Jade3, Ramp2, Slc25a22, Hid1, Slc19a2, Upf2, Chsy1,
Nfkbia, Col8a1, Pank3, Utp20, Tmem8b, Pros1, Elovl6, Dbp, Ca13, Slc39a9, Cxcl1, Insig1, Adar, Ankib1, Rnf217, Bub1, Arf3, Lrp4, Tbc1d5, Msln, Glcci1, Notch3, Ip6k2, Emc8, Notch2,
Pkm, Vcl, Prkab2, Ndufaf6, Akap8, Arf4, Niban2, Ubash3b, Hmbs, Erg28, Hnrnpr, Pdp2, Prpf4b, Nucks1, Abhd2, Kif16b, H4c9, Gabpb2, Sh3kbp1, Bltp3b, Chd7, Ints13, Ippk, Pfkl, Spred1,
Slc16a13, Gmps, Tgs1, Srsf3, Ptpa, Bzw2, Gclc, U2surp, Slc16a1, Phf6, Itga5, Eml3, Gulp1, Grk6, Lzts3, Gtf2ird1, Lrrc8d, Helz2, Nup188, Id3, Ttll4, Crebl2, Nes, Ddx42, Sertad4,
Ltbp1, Gja1, Nsdhl, Sulf1, Aco1, Gnpnat1, Mast4

Targets supported by HITS-CLIP, RNA-Seq, RPF-Seq, qPCR (3):
Met, Ets1, Bag4

Targets supported by HITS-CLIP, RPF-Seq (426):
0610030E20Rik, 2610008E11Rik, 4921524J17Rik, Aak1, Abcd1, Abhd13, Abhd17b, Actn3, Adam10, Adamts6, Adprm, Agbl3, Agpat1, Akap7, Aldh5a1, Ank, Ap1ar, Ap3m2, Arhgap5, Arl2bp, Arl8b, Armc8, Armh3, Arsk, Aste1,
Atad2b, Atg13, Atg3, Atp11b, Atrnl1, Avl9, BC031181, Bckdha, Bcl11b, Bcl2l11, Bcl2l2, Bclaf3, Bmal1, Bmi1, Bmp1, Braf, Brf1, Casp4, Castor2, Cavin4, Cbl, Cblb, Ccdc50, Ccnl2, Ccny,
Ccz1, Cd276, Cdc42, Cdc42bpa, Cdc42se1, Cdk14, Cdk17, Cemip2, Cenpc1, Cggbp1, Chd1, Chfr, Clpx, Cnbp, Cnksr3, Cnot6l, Commd1, Commd10, Cpne3, Csnk2a2, Cstf1, Ctdspl2, Daam1, Dcaf10, Dcaf5,
Ddx3x, Ddx50, Dennd6a, Des, Dmxl2, Dnaaf9, Dnaja1, Dnaja4, Dnajc13, Dnajc21, Dnajc28, Dock11, Dpp8, Dpysl2, Dr1, Dst, Dtna, Dtwd1, Dynlt2b, E130308A19Rik, E2f3, Edem2, Edf1, Eef1b2, Eef2,
Efnb1, Ehd4, Eif1ax, Eif3i, Eif5b, Elavl1, Elf1, Epc2, Epha2, Epm2aip1, Erf, Esco1, Etf1, Etfdh, Ets2, Fabp4, Faf2, Farp2, Fbxo10, Fchsd2, Fem1c, Fgl2, Fmr1, Fos, Foxk2,
Fzd4, Gak, Galnt1, Gas2l1, Gata6, Gdap2, Gdnf, Gdpd1, Git2, Glipr2, Gm2a, Gnaq, Gnpda2, Gpd2, Gpi1, H4c8, Hace1, Hbs1l, Hcfc1, Heg1, Hint2, Hmg20a, Hmgxb4, Hps3, Hsf2,
Htt, Hycc2, Ibtk, Idh3a, Ift20, Ik, Il13ra1, Ilk, Ing3, Inpp5f, Ipo5, Iqgap1, Isyna1, Itga7, Ivns1abp, Jarid2, Jcad, Kdm5d, Kpna3, Lactb2, Larp4, Ldb3, Letmd1, Lmbrd2, Lnx2,
Lonp2, Lpin3, Lpp, Lrig3, Lrrc8c, Lrrk2, Lyplal1, Lyst, Maml2, Maml3, Map3k2, Mapk3, Mdfic, Mecr, Med1, Mettl28, Micu3, Mier3, Mims2, Mink1, Mkln1, Mnt, Mob1a, Morc4, Mrfap1,
Mrpl3, Mrpl34, Msl2, Mtor, Myo9b, Mzt1, Naa15, Nars2, Nbea, Ncbp1, Ncbp3, Nck1, Ncoa1, Nedd9, Nmt1, Nono, Npr2, Nsd1, Nsun4, Ormdl2, Osbpl11, Osmr, Paics, Pam, Parp1

microRNA: mmu-miR-1a-3p
